Organism: Mus musculus (genes given as human orthologs)
Source: Harmonizome dataset MPO Gene-Phenotype Associations
Set type: phenotype
Association: gene-phenotype associations from phenotyping studies of knockout mice
Measurement: association by various assays depending on phenotype

Genes (494):
ABCA1, ABCG1, ACP5, ADCYAP1, ADGRE1, ADORA2B, ADORA3, ADRB2, AHR, AIM2, AKR1A1, ALOX5, ALOX5AP, ANGPTL2, ANPEP, ANXA1, APBA3, ARG1, ARHGAP15, ARHGEF1, ARHGEF2, ASXL1, ATF2, ATG16L1, ATG9A,
ATM, B3GNT2, B4GALT1, BAG4, BCL2A1, BCL3, BCR, BIRC3, BLOC1S3, BLOC1S6, BMAL1, BTK, C3, C3AR1, C5AR1, CAMK2G, CAPG, CARD11, CARD9, CASP3, CASP4, CAV1, CCBE1, CCL13, CCL3L3,
CCN3, CCR1, CCR2, CCR5, CCR6, CD14, CD200, CD226, CD244, CD247, CD28, CD36, CD44, CD47, CD55, CD68, CD69, CD81, CD93, CDH5, CDKN1A, CEBPB, CEBPE, CEBPG, CFB,
CFD, CFH, CFP, CGAS, CHI3L1, CIITA, CLCN2, CLCN3, CLCN7, CLEC4E, CLEC4F, CLEC6A, CLEC7A, CLIC4, CLNK, CMKLR1, CNMD, CNN2, CNPY3, CNR2, COL1A1, CORO1A, CPB2, CPN1, CREB3L3,
CRP, CRY2, CSF1, CSF2, CSF3, CSF3R, CSPG4, CTNNB1, CTSC, CTSK, CTSV, CTTN, CX3CR1, CXCL6, CXCR2, CXCR3, CXCR4, CYBA, CYBB, DCSTAMP, DDIT3, DOCK2, DOCK3, DTNBP1, DUSP1,
DUSP2, DUSP4, EDIL3, EGR1, EIF2AK4, ELANE, ELF4, ENTPD1, ERO1A, ESR1, ETS1, F3, FADS2, FARP2, FAS, FASLG, FASTK, FBLIM1, FCER1G, FCER2, FCGR1A, FCGR2A, FES, FFAR2, FGA,
FGFR3, FGG, FLOT1, FLT1, FLT3, FOS, FOSL2, FOXQ1, FPR1, FPR2, FUT7, FYN, G6PC3, GADD45G, GALC, GBP3, GBP5, GFI1, GIT2, GJA1, GLB1, GNAI2, GNPTAB, GPR132, GPR21,
GPR55, GPR65, GPR68, GRN, GSN, GZMB, HCK, HCST, HIVEP3, HLA-DQA1, HLA-G, HNRNPD, HPS1, HRG, HSPB1, HVCN1, ICAM1, ICOS, IDUA, IER3, IFNAR1, IFNAR2, IFNB1, IFNG, IFNGR1,
IGHM, IL10, IL12A, IL12B, IL12RB2, IL13, IL13RA2, IL15, IL15RA, IL17RA, IL18, IL18R1, IL1B, IL1R1, IL1RN, IL2, IL21R, IL23A, IL2RG, IL31RA, IL4R, IL6, IL6R, IL6ST, INPP5D,
IRAK2, IRAK3, IRAK4, IRF1, IRS1, ITGA4, ITGAD, ITGAL, ITGAM, ITGB2, ITGB3, JCHAIN, JDP2, JMJD6, KIT, KLRK1, KMT2E, LAG3, LBP, LCP1, LCP2, LEP, LGALS3, LGMN, LIF,
LIMD1, LITAF, LRRK1, LSP1, LTA, LTB4R, LTB4R2, LY96, LYN, LYST, MAN2C1, MAP3K8, MAPKAPK2, MARCKSL1, MARCO, MASP1, MASP2, MAVS, MCAM, MCOLN1, MDK, MEFV, MEPE, MFGE8, MIR223,
MITF, MLKL, MMP12, MMP14, MMP28, MMP7, MMP9, MPO, MPP1, MPZ, MRC1, MSR1, MST1, MST1R, MUC5B, MYC, MYD88, MYO1F, MYO9B, NBR1, NCEH1, NCF1, NCF4, NCKAP1L, NCR1,
NEIL3, NFE2L2, NFIL3, NFKB1, NFKBIA, NFKBID, NINJ1, NLRC4, NLRP1, NLRP12, NLRP3, NLRX1, NOD1, NOD2, NOS1, NOS2, NOS3, NPC1, NPC2, NPR1, NPY1R, NUP98, OCA2, P2RX4, P2RX7,
P2RY6, PADI4, PARP1, PCTP, PDE4B, PDE4D, PELI3, PGAP3, PGLYRP1, PGLYRP2, PHEX, PIK3CG, PIK3R5, PILRA, PLA2G10, PLA2G15, PLA2G4A, PLA2G5, PLAC8, PLAT, PLAU, PLAUR, PLCG2, PLD2, PLEC,
PLG, PON2, PPT1, PRAM1, PRDX1, PREX1, PRF1, PRKCD, PRKCE, PRKDC, PROC, PSAP, PTGER2, PTGER4, PTGES, PTGS2, PTK2B, PTN, PTPN6, PTPRC, PTPRE, PTX3, PYCARD, RAB27A, RAC2,
RAG1, RAG2, RAP1A, RASA4, RASGRP4, RC3H2, REL, RELB, RFX5, RHBDD3, RIPK2, RNF19B, ROCK1, RORA, S100A4, S100A9, S1PR5, SARM1, SBNO2, SCARF1, SELE, SELENOK, SELL, SELP, SELPLG,
SERPINB1, SERPINE2, SERTAD2, SFTPD, SGMS2, SH2D1A, SH2D1B, SH3BP2, SIGLEC1, SIGLEC9, SIRPA, SLAMF1, SLAMF6, SLAMF7, SLAMF8, SLC29A3, SLC37A4, SLC40A1, SLC4A2, SLC7A11, SLPI, SMAD3, SOCS1, SOCS2, SPIC,
SPP1, SQSTM1, SSTR4, ST3GAL6, ST6GAL1, STAT1, STAT3, STAT4, STAT5A, STAT5B, STAT6, STING1, STX11, SUCO, SYK, TANK, TAP2, TAPBP, TAX1BP1, TBK1, TBX21, TCIRG1, TFF2, TFPI, TGFB2,
TGM2, THRA, THRB, TIA1, TICAM1, TIMD4, TIPE2, TIRAP, TLR1, TLR2, TLR3, TLR4, TLR5, TLR6, TLR7, TLR9, TNF, TNFRSF10A, TNFRSF11B, TNFRSF1A, TNFSF10, TNIP1, TNIP2, TOB2, TPSAB1,
TRAF3IP2, TRAF6, TRPM2, TRPV2, TXNIP, TYK2, TYROBP, UBE2N, UCP2, UNC13D, UNC93B1, VAV1, VDR, VPS54, WAS, WDR1, WWOX, XPA, ZFP36

Set: abnormal innate immunity
anomaly in the function of the early phase of the response to infection; normally, it is present at all times, does not increase with exposure to specific pathogens, and does not discriminate between pathogens (Mammalian Phenotype Ontology, MP_0002419)
Link: http://www.informatics.jax.org/searches/Phat.cgi?id=MP:0002419
